GO term: leukotriene signaling pathway
Species: Homo sapiens
Database: Gene Ontology annotations
Description: A G protein-coupled receptor signaling pathway initiated by leukotriene binding to its receptor on the surface of a target cell, and ending with the regulation of a downstream cellular process.
Identifier: GO:0061737
Parent terms: is a G protein-coupled receptor signaling pathway
Aspect: biological process
Evidence codes: IDA direct assay; IEA electronic annotation

Genes annotated directly (1):
- RGS1 (regulator of G protein signaling 1): involved in, IDA PMID:10480894

Genes annotated directly: involved in, IEA (4):
LTB4R2, CYSLTR2, LTB4R, CYSLTR1
